# adult heart

Organism: Drosophila melanogaster
Source: FlyBase phenotype annotations (phenotypic class, or the anatomical structure affected)

The caudal, pulsatile region of the adult dorsal vessel. It extends from the first to the sixth abdominal segment, lying just below the surface of the cuticle, and has four pairs of ostia (Curtis et al., 1999). It is supported along the midline of the body by a series of paired alary muscles, suspensory fibrils and a rudimentary dorsal diaphragm (Miller, 1950). The caudal end is closed and is attached to the 6th abdominal tergite and to the dorsal wall of the rectal sac. The wall of the heart consists of a single muscular layer containing circular striated fibers and scattered lateral nuclei. On the ventral side, an outer layer or longitudinal muscles extends the whole length except for the caudal end.

Genes whose perturbation gives this phenotype (60):
- ana3 (anastral spindle 3): ana3<unspecified> PMID:36970983
- Ca-alpha1D (Ca[2+]-channel protein alpha[[1]] subunit D): Ca-α1D<X7> PMID:29720608
- Ca-alpha1T (Ca[2+]-channel protein alpha[[1]] subunit T): Ca-α1T<del> PMID:29720608
- cac (cacophony): cac<H18> PMID:29720608
- CaMKII (Calcium/calmodulin-dependent protein kinase II): CaMKII<1> (P-stage) PMID:11919704
- CAP (CAP): CAP<42b> PMID:32469960; CAP<49e> PMID:32469960
- CCT1 (Chaperonin containing TCP1 subunit 1): CCT1<c03987> PMID:25766238
- CCT3 (Chaperonin containing TCP1 subunit 3): CCT3<EP754> PMID:28963798; CCT3<EP754> PMID:25766238
- CCT5 (Chaperonin containing TCP1 subunit 5): CCT5<k06005> PMID:28963798; CCT5<k06005> PMID:25766238
- CCT6 (Chaperonin containing TCP1 subunit 6): CCT6<G0022> PMID:25766238; CCT6<G0022> PMID:28963798
- CCT7 (Chaperonin containing TCP1 subunit 7): CCT7<KG01477> PMID:25766238; CCT7<KG01477> PMID:28963798
- cher (cheerio): cher<V1865L> PMID:36066120
- chico (chico): chico<1> PMID:15565107
- Clk (Clock): Clk<ar> PMID:25766238
- CLS (Cardiolipin synthase): Cls<c01874> PMID:34805785
- CrebB (Cyclic-AMP response element binding protein B): CrebB<Δ400> PMID:39093699
- Creld (Cysteine rich with EGF like domains): Creld<Δ51> PMID:35867795
- Crtc (CREB-regulated transcription coactivator): Crtc<25-3> PMID:39093699
- cyc (cycle): cyc<01> PMID:25766238
- eas (easily shocked): eas<2> PMID:21245170
- for (foraging): for<s1> (P-stage) PMID:11919704
- HDAC1 (Histone deacetylase 1): HDAC1<ADA.UAS> PMID:26399365
- KCNQ (KCNQ potassium channel): KCNQ<186> (conditional) PMID:17360457; KCNQ<370> (conditional) PMID:17360457; KCNQ<186> PMID:17360457; 1 more
- Klf15 (Kruppel-like factor 15): Klf15<f06447> PMID:26839388
- l(2)efl (lethal (2) essential for life): l(2)efl<GD11341> PMID:25715399; l(2)efl<UASp.Venus> PMID:25715399; l(2)efl<R120G.UASp.Venus> PMID:25715399
- lbe (ladybird early): lbe<eve.SS> PMID:19233157
- Mhc (Myosin heavy chain): Mhc<5> (progressive) PMID:18045988; Mhc<D45> (progressive) PMID:18045988; Mhc<D45> PMID:18045988; 2 more
- mir-276a (mir-276a stem loop): mir-276a<KO> PMID:38058384
- mir-276b (mir-276b stem loop): mir-276b<KO> PMID:38058384
- mRpS33 (mitochondrial ribosomal protein S33): mRpS33<f01766> PMID:21890737
- para (paralytic): para<ts1> (P-stage) PMID:11919704
- park (parkin): park<13> PMID:24192653
- per (period): per<01> PMID:25766238
- pnr (pannier): pnr<1> PMID:19494035; pnr<VX6> PMID:19494035; pnr<VX1e> PMID:19494035
- Pp2B-14D (Protein phosphatase 2B at 14D): Pp2B-14D<act.tin.C.Tag:FLAG> PMID:25081566; Pp2B-14D<act.tin.C.EYFP> PMID:25081566
- pygo (pygopus): pygo<F773W> PMID:38892188
- RpL27A (Ribosomal protein L27A): RpL27A<1> PMID:21890737
- RpL5 (Ribosomal protein L5): RpL5<2d2> PMID:21890737
- RpLP1 (Ribosomal protein LP1): RpLP1<beo> PMID:21890737
- RpS13 (Ribosomal protein S13): RpS13<1> PMID:21890737
- RpS17 (Ribosomal protein S17): RpS17<6> PMID:21890737
- RpS3 (Ribosomal protein S3): RpS3<Plac92> PMID:21890737
- RpS3A (Ribosomal protein S3A): RpS3A<57g> PMID:21890737
- RpS5a (Ribosomal protein S5a): RpS5a<1> PMID:21890737
- rsh (radish): rsh<1> (P-stage) PMID:11919704
- RyR (Ryanodine receptor): RyR<16> PMID:24098595
- sand (sandman): sand<Δ> PMID:28328397
- Sap-r (Saposin-related): Sap-r<2.2> PMID:28389479
- Scgdelta (Sarcoglycan delta): Scgδ<KG05430> PMID:17855453; Scgδ<840> PMID:21138941; Scgδ<840> PMID:17855453; 2 more
- SERCA (Sarco/endoplasmic reticulum Ca(2+)-ATPase): SERCA<Kum170> PMID:24098595; SERCA<kum170.tinC> PMID:24098595
- sima (similar): sima<KG07607> PMID:26377557
- Sod2 (Superoxide dismutase 2 (Mn)): Sod2<n283> PMID:19148770
- spi (spitz): spi<SPC2> PMID:20523889
- tim (timeless): tim<01> PMID:25766238
- tin (tinman): tin<EC40> PMID:37691628; tin<R321N> PMID:37691628; tin<mDPE-M6> PMID:38958007; 1 more
- Tm2 (Tropomyosin 2): Tm2<3> PMID:16432241
- up (upheld): up<CD70> PMID:32024695
- v (vermilion): v<1> PMID:28127944
- wry (weary): wry<MB00103> PMID:20203305; wry<f00122> PMID:20203305
- wupA (wings up A): wupA<hdp-2> PMID:16432241; wupA<hdp-2> PMID:21493892; wupA<hdp-2> PMID:24098595; 1 more

Further genes annotated to more specific terms (1):
- ru (roughoid)

Identifier: FBbt:00003154
Parent terms: is a multi-tissue structure; part of adult dorsal vessel
Child terms with annotated genes: adult heart chamber (5); adult heart muscle cell (6)
